protein localization to cell leading edge
Bos taurus, Gene Ontology annotations

A process in which a protein is transported to, or maintained in, a location within a cell leading edge.

Identifier: GO:1902463
Synonyms: protein localisation in cell leading edge; protein localisation to cell leading edge; protein localization in cell leading edge
Parent terms: is a intracellular protein localization
Aspect: biological process
Evidence codes: IEA electronic annotation; ISS sequence or structural similarity

Genes annotated directly (2):
- CORO1B (coronin 1B): involved in, IEA
- RAB13 (RAB13, member RAS oncogene family): involved in, IEA; ISS
